GO Biological Process Annotations
Organism: Homo sapiens
Source: Harmonizome
curated annotations of genes with biological processes

CPSF4, PABPN1 (modification by virus of host mrna processing; Any viral process that interferes with the processing of mRNA in the host cell. (Gene Ontology, GO_0046778))
MEF2C, PRKACA, SLC34A1, SOST, WNT10B (cellular response to parathyroid hormone stimulus; Any process that results in a change in state or activity of a cell (in terms of movement, secretion, enzyme production, gene expression, etc.) as a result of a parathyroid hormone stimulus. (Gene Ontology, GO_0071374))
NLGN1 (cytoskeletal matrix organization at active zone; The assembly and arrangement of cytomatrix proteins to form complexes in the cell cortex beneath the active zone, i.e. just beneath the presynaptic plasma membrane. (Gene Ontology, GO_0048789))
CD24 (protein transport out of membrane raft; The directed movement of a protein out of a membrane raft. Membrane rafts are small (10-200 nm), heterogeneous, highly dynamic, sterol- and sphingolipid-enriched membrane domains that compartmentalize cellular processes. (Gene Ontology, GO_0032599))
XCL1 (regulation of t-helper 1 cell cytokine production; Any process that modulates the frequency, rate or extent of T-helper 1 cell cytokine production. (Gene Ontology, GO_2000554))
PARK7, PINK1 (regulation of hydrogen peroxide-induced neuron intrinsic apoptotic signaling pathway; Any process that modulates the frequency, rate or extent of a hydrogen peroxide-induced neuron intrinsic apoptotic signaling pathway. (Gene Ontology, GO_1903383))
GATA3 (negative regulation of cell proliferation involved in mesonephros development; Any process that stops, prevents or reduces the frequency, rate or extent of cell proliferation involved in mesonephros development. (Gene Ontology, GO_2000607))
PAX2, PAX8 (regulation of mesenchymal cell apoptotic process involved in metanephric nephron morphogenesis; Any process that modulates the occurrence or rate of mesenchymal stem cell death by apoptotic process that contributes to the shaping of the nephron in the metanephros. (Gene Ontology, GO_0072304))
NUP153, TPR (negative regulation of nucleobase-containing compound transport; Any process that stops, prevents, or reduces the frequency, rate or extent of the directed movement of nucleobases, nucleosides, nucleotides and nucleic acids, into, out of or within a cell, or between cells, by means of some agent such as a transporter or pore. (Gene Ontology, GO_0032240))
SCP2 (positive regulation of intracellular lipid transport; Any process that activates or increases the frequency, rate or extent of the directed movement of lipids within cells. (Gene Ontology, GO_0032379))
IL33R, IL33, IL4R, JAK3, TNFSF4, XCL1 (negative regulation of t-helper 1 type immune response; Any process that stops, prevents, or reduces the frequency, rate, or extent of a T-helper 1 type immune response. (Gene Ontology, GO_0002826))
CORIN, RASL10B (regulation of systemic arterial blood pressure by atrial natriuretic peptide; The regulation of blood pressure mediated by the signaling molecule atrial natriuretic peptide. (Gene Ontology, GO_0003050))
LIF, SIN3A (regulation of histone h3-k27 acetylation; Any process that modulates the frequency, rate or extent of histone H3-K27 acetylation. (Gene Ontology, GO_1901674))
CRLF1, ZPR1 (negative regulation of motor neuron apoptotic process; Any process that stops, prevents or reduces the frequency, rate or extent of motor neuron apoptotic process. (Gene Ontology, GO_2000672))
BMP10, RBPJ, SMAD4, SOX9 (positive regulation of cell proliferation involved in heart morphogenesis; Any process that activates or increases the frequency, rate or extent of cell proliferation involved in heart morphogenesis. (Gene Ontology, GO_2000138))
DNAJC15, SNCA (negative regulation of mitochondrial electron transport, nadh to ubiquinone; Any process that stops, prevents or reduces the frequency, rate or extent of mitochondrial electron transport, NADH to ubiquinone. (Gene Ontology, GO_1902957))
EIF2AK1, EIF2AK2, EIF2AK3, EIF2AK4 (regulation of translational initiation by eif2 alpha phosphorylation; Any process that activates or increases the frequency, rate or extent of translation initiation in response to stress by the phosphorylation of eIF2 alpha. (Gene Ontology, GO_0010998))
F2RL1 (regulation of neutrophil mediated killing of bacterium; Any process that modulates the rate, frequency or extent of neutrophil mediated killing of a bacterium, the directed killing of a bacterium by a neutrophil. (Gene Ontology, GO_0070950))
IL12B, IL15, IL18, IL23A, IL23R, STAT5B (positive regulation of natural killer cell proliferation; Any process that activates or increases the frequency, rate or extent of natural killer cell proliferation. (Gene Ontology, GO_0032819))
IL20RB (negative regulation of type iv hypersensitivity; Any process that stops, prevents, or reduces the rate of type IV hypersensitivity, a type of inflammatory response. (Gene Ontology, GO_0001808))
CHRM5 (regulation of phosphatidylinositol dephosphorylation; Any process that modulates the frequency, rate or extent of the chemical reaction involving the removal of one or more phosphate groups from a phosphatidylinositol. (Gene Ontology, GO_0060304))
FOXP3, RIPK2, SHH (positive regulation of immature t cell proliferation; Any process that activates or increases the frequency, rate or extent of immature T cell proliferation. (Gene Ontology, GO_0033091))
CLU, GSAP, LRRTM3, NOD2, PICALM, PRKCD (positive regulation of cellular amide metabolic process; Any process that activates or increases the frequency, rate or extent of the chemical reactions and pathways involving amides. (Gene Ontology, GO_0034250))
LRP6 (negative regulation of planar cell polarity pathway involved in neural tube closure; Any process that stops, prevents, or reduces the frequency, rate or extent of planar cell polarity pathway involved in neural tube closure. (Gene Ontology, GO_2000168))
PEX13, PEX5, PEX5L (protein import into peroxisome matrix, docking; The process in which a complex formed of a peroxisome targeting sequence (PTS) receptor bound to a PTS-bearing protein docks with translocation machinery in the preoxisomal membrane. (Gene Ontology, GO_0016560))
CD81 (positive regulation of 1-phosphatidylinositol 4-kinase activity; Any process that activates or increases the activity of 1-phosphatidylinositol 4-kinase. (Gene Ontology, GO_0043128))
RPS3 (regulation of dna n-glycosylase activity; Any process that modulates the frequency, rate or extent of DNA N-glycosylase activity. (Gene Ontology, GO_1902544))
RAC1, SLITRK6, WDPCP (auditory receptor cell morphogenesis; Any process that alters the size or shape of an auditory receptor cell. (Gene Ontology, GO_0002093))
CELSR1, VANGL2 (establishment of body hair planar orientation; Orientation of body hairs, projections from the surface of an organism, such that the hairs all point in a uniform direction along the surface. (Gene Ontology, GO_0048105))
TCP1 (translocation of peptides or proteins into other organism involved in symbiotic interaction; The directed movement of peptides or proteins produced by an organism to a location inside a second organism, where the two organisms are in a symbiotic interaction. (Gene Ontology, GO_0051808))
